# SNARE binding

Organism: Canis lupus familiaris
Source: Gene Ontology annotations
Aspect: molecular function
Evidence codes: IBA biological aspect of ancestor; IEA electronic annotation

Binding to a SNARE (soluble N-ethylmaleimide-sensitive factor attached protein receptor) protein.

Genes annotated directly (1):
- STX10 (syntaxin 10): enables, IBA

Genes annotated directly: enables, IEA (24):
SYT1 VTI1A ANKRD27 STXBP3 CLEC19A LRRK2 SNAP25 SNAP29 SYT7 SYT5 NBAS SYT12 STX7 A0A8I3N425 SNCA VAMP7 PICALM VTI1B STXBP1 SEC24C STX3 CPLX2 STXBP2 UVRAG

Genes annotated directly: enables, IBA; IEA (36):
CPLX1 STX2 STX17 SYT6 STX1A SNAPIN CPLX3 LOC489080 SYT3 CPLX4 STX12 EXOC3L4 TNFAIP2 EXOC3 VPS50 SYT8 EXOC3L1 STX19 SEC24B SYT10 STX16 SEC24A STX4 SYT13 SYT11
SNAP91 STX8 SYT4 SEC24D LOC119866770 SYT2 GOSR2 STX5 STX1B EXOC3L2 STX11

Further genes annotated to more specific terms (11):
- A0A8I3MYL0
- A0A8I3S4Q3
- SCFD1 (sec1 family domain containing 1)
- SNAP23 (synaptosome associated protein 23)
- STXBP4 (syntaxin binding protein 4)
- STXBP5 (syntaxin binding protein 5)
- UNC13A (unc-13 homolog A)
- UNC13C (unc-13 homolog C)
- VAMP8 (vesicle associated membrane protein 8)
- VPS52 (VPS52 subunit of GARP complex)
- VPS54 (VPS54 subunit of GARP complex)

Identifier: GO:0000149
Synonyms: SNAP receptor binding
Parent terms: is a protein binding
Child terms with annotated genes: syntaxin binding (14)
